Organism: Xenopus tropicalis
Source: Gene Ontology annotations
Aspect: molecular function
Evidence codes: IBA biological aspect of ancestor; IEA electronic annotation

Genes annotated directly: enables, IEA (7):
- ackr4
- cxcl16 (C-X-C motif chemokine ligand 16)
- endou (endonuclease, poly(U) specific)
- enpp1 (ectonucleotide pyrophosphatase/phosphodiesterase 1)
- enpp2 (ectonucleotide pyrophosphatase/phosphodiesterase 2)
- prg4 (proteoglycan 4)
- vtn (vitronectin)

Genes annotated directly: enables, IEA; IBA (6):
scarf1 megf6 msr1 megf10 scarf2 scarb2

Genes annotated directly: enables, IBA (9):
cd36, cd36l, LOC100496982, LOC100497305, LOC101733498, megf11, scara5, scarb1, ssc4d

GO term: scavenger receptor activity
Combining with any modified low-density lipoprotein (LDL) or other polyanionic ligand and delivering the ligand into the cell via endocytosis. Ligands include acetylated and oxidized LDL, Gram-positive and Gram-negative bacteria, apoptotic cells, amyloid-beta fibrils, and advanced glycation end products (AGEs).
Identifier: GO:0005044
Parent terms: is a cargo receptor activity
